Organism: Drosophila melanogaster
Source: Alliance of Genome Resources disease annotations
Evidence codes: IEA electronic annotation

Associated genes (1):
- Pus1 (Pseudouridine synthase 1): implicated via orthology, IEA based on Pus1 (Mmu)

Further genes annotated to more specific terms (1):
TyrRS-m

Disease: myopathy, lactic acidosis, and sideroblastic anemia
A mitochondrial myopathy that is characterized by progressive exercise intolerance manifesting in childhood, onset of sideroblastic anaemia around adolescence, lactic acidaemia, and mitochondrial myopathy.
Identifier: DOID:0080099
Synonyms: HEREDITARY SIDEROBLASTIC ANEMIA WITH MYOPATHY AND LACTIC ACIDOSIS; Mitochondrial myopathy and sideroblastic anemia; MLASA
Parent terms: is a mitochondrial myopathy; is a sideroblastic anemia
Child terms with annotated genes: myopathy, lactic acidosis, and sideroblastic anemia 1 (1); myopathy, lactic acidosis, and sideroblastic anemia 2 (1)
